GO term: RISC complex
Species: Gallus gallus
Database: Gene Ontology annotations
Description: A ribonucleoprotein complex that contains members of the Argonaute family of proteins, small interfering RNAs (siRNAs) or microRNAs (miRNAs), and miRNA or siRNA-complementary mRNAs, in addition to a number of accessory factors. The RISC complex is involved in posttranscriptional repression of gene expression through downregulation of translation or induction of mRNA degradation.
Identifier: GO:0016442
Synonyms: RNA-induced silencing complex
Parent terms: is a RNAi effector complex
Aspect: cellular component
Evidence codes: IBA biological aspect of ancestor; IEA electronic annotation; ISS sequence or structural similarity

Genes annotated directly (2):
- AGO2 (argonaute 2, RISC catalytic component): part of, IEA; IBA
- DICER1 (dicer 1, ribonuclease III): part of, IEA; ISS

Genes annotated directly: part of, IBA; IEA (4):
AGO4, AGO3, TARBP2, AGO1

Genes annotated directly: part of, IEA (184):
DCP2, DDX6, LIMD1, LOC100859691, LOC107052837, LOC107053412, LOC121106732, LOC121107625, LOC121113371, LOC121113423, MIR1-1, MIR1-2, MIR100, MIR101-1, MIR101-2, MIR103A1, MIR103A2, MIR106A, MIR107, MIR10A, MIR10B, MIR10C, MIR122-1, MIR122-2, MIR124-2,
MIR124-3, MIR124A, MIR125B-1, MIR125B2, MIR126, MIR128-1, MIR128-2, MIR129-1, MIR129-2, MIR1306, MIR130A, MIR132A, MIR133A1, MIR133A2, MIR133B, MIR133C, MIR135A-3, MIR135A1, MIR135A2, MIR137, MIR138-1, MIR138-2, MIR1388A, MIR140, MIR141,
MIR142, MIR143, MIR144, MIR145, MIR146A, MIR146B, MIR146C-1, MIR147-1, MIR148A, MIR153-1, MIR153-2, MIR155, MIR155HG, MIR15A, MIR15B, MIR15C, MIR16-1, MIR16-2, MIR16C, MIR17, MIR181A1, MIR181A2, MIR183, MIR184, MIR187,
MIR18A, MIR18B, MIR190A, MIR190B, MIR194-1, MIR196A1, MIR196A2, MIR196B, MIR199A2, MIR199B1, MIR19A, MIR19B-2, MIR19B1, MIR1B, MIR200B, MIR202, MIR203A, MIR203B, MIR204-1, MIR204-2, MIR205, MIR205B, MIR206, MIR20A, MIR20B,
MIR21, MIR210A, MIR211, MIR212, MIR214, MIR215, MIR216A, MIR216B, MIR216C, MIR217, MIR218-1, MIR218-2, MIR219, MIR219A1, MIR22, MIR221, MIR222, MIR222B, MIR223, MIR23B, MIR24-2, MIR26A-2, MIR26A1, MIR27B, MIR29A,
MIR29B1, MIR29B2, MIR29C, MIR302A, MIR302B, MIR302C, MIR302D, MIR30A, MIR30B, MIR30C1, MIR30C2, MIR30D, MIR30E, MIR32, MIR33-2, MIR338, MIR33A, MIR365-1, MIR365-2, MIR367, MIR375, MIR383, MIR425, MIR454, MIR455,
MIR456, MIR458, MIR458B, MIR460A, MIR460B, MIR489, MIR490, MIR499A, MIR551B, MIR7-1, MIR7-2, MIR7-3, MIR7B, MIR9-1, MIR9-2, MIR9-3, MIR9-4, MIR92-2, MIR92A1, MIR96, MIR99A, MIRLET7A1, MIRLET7A2, MIRLET7A3, MIRLET7B,
MIRLET7C, MIRLET7D, MIRLET7E, MIRLET7F1, MIRLET7F2, MIRLET7G, MIRLET7I, TNRC6A, XPO5

Complexes and other annotated entities (206):
- Gga-Let-7-P1c_pre stem-loop: part of, IEA
- Gga-Let-7-P1d_pre stem-loop: part of, IEA
- Gga-Let-7-P2a1_pre stem-loop: part of, IEA
- Gga-Let-7-P2a2_pre stem-loop: part of, IEA
- Gga-Let-7-P2a4_pre stem-loop: part of, IEA
- Gga-Let-7-P2b1_pre stem-loop: part of, IEA
- Gga-Let-7-P2b2_pre stem-loop: part of, IEA
- Gga-Let-7-P2b4_pre stem-loop: part of, IEA
- Gga-Let-7-P2c1_pre stem-loop: part of, IEA
- Gga-Let-7-P2c2_pre stem-loop: part of, IEA
- Gga-Let-7-P2c3_pre stem-loop: part of, IEA
- Gga-Mir-1-P1_pre stem-loop: part of, IEA
- Gga-Mir-1-P2_pre stem-loop: part of, IEA
- Gga-Mir-1-P3_pre stem-loop: part of, IEA
- Gga-Mir-1-P4_pre stem-loop: part of, IEA
- Gga-Mir-10-P1b-v1_pre stem-loop: part of, IEA
- Gga-Mir-10-P1b-v2_pre stem-loop: part of, IEA
- Gga-Mir-10-P1c-v1_pre stem-loop: part of, IEA
- Gga-Mir-10-P1c-v2_pre stem-loop: part of, IEA
- Gga-Mir-10-P2c_pre stem-loop: part of, IEA
- Gga-Mir-101-P1-v1_pre stem-loop: part of, IEA
- Gga-Mir-101-P1-v2_pre stem-loop: part of, IEA
- Gga-Mir-101-P2-v1_pre stem-loop: part of, IEA
- Gga-Mir-101-P2-v2_pre stem-loop: part of, IEA
- Gga-Mir-103-P1_pre stem-loop: part of, IEA
- Gga-Mir-103-P2_pre stem-loop: part of, IEA
- Gga-Mir-103-P4_pre stem-loop: part of, IEA
- Gga-Mir-122-P1_pre stem-loop: part of, IEA
- Gga-Mir-124-P1-v1_pre stem-loop: part of, IEA
- Gga-Mir-124-P1-v2_pre stem-loop: part of, IEA
- Gga-Mir-124-P2-v1_pre stem-loop: part of, IEA
- Gga-Mir-124-P2-v2_pre stem-loop: part of, IEA
- Gga-Mir-124-P3-v1_pre stem-loop: part of, IEA
- Gga-Mir-124-P3-v2_pre stem-loop: part of, IEA
- Gga-Mir-124-P4-v1_pre stem-loop: part of, IEA
- Gga-Mir-124-P4-v2_pre stem-loop: part of, IEA
- Gga-Mir-126-P2-v3_pre stem-loop: part of, IEA
- Gga-Mir-128-P1_pre stem-loop: part of, IEA
- Gga-Mir-128-P2_pre stem-loop: part of, IEA
- Gga-Mir-129-P1_pre stem-loop: part of, IEA
- Gga-Mir-130-P3a_pre stem-loop: part of, IEA
- Gga-Mir-1306_pre stem-loop: part of, IEA
- Gga-Mir-133-P1-v2_pre stem-loop: part of, IEA
- Gga-Mir-133-P2-v1_pre stem-loop: part of, IEA
- Gga-Mir-133-P3-v2_pre stem-loop: part of, IEA
- Gga-Mir-133-P4-v2_pre stem-loop: part of, IEA
- Gga-Mir-135-P1_pre stem-loop: part of, IEA
- Gga-Mir-135-P2_pre stem-loop: part of, IEA
- Gga-Mir-135-P4_pre stem-loop: part of, IEA
- Gga-Mir-137-P1-v1_pre stem-loop: part of, IEA
- Gga-Mir-137-P1-v2_pre stem-loop: part of, IEA
- Gga-Mir-138-P1_pre stem-loop: part of, IEA
- Gga-Mir-138-P2_pre stem-loop: part of, IEA
- Gga-Mir-1388_pre stem-loop: part of, IEA
- Gga-Mir-142-P2-v3_pre stem-loop: part of, IEA
- Gga-Mir-142-P2-v4_pre stem-loop: part of, IEA
- Gga-Mir-143_pre stem-loop: part of, IEA
- Gga-Mir-144_pre stem-loop: part of, IEA
- Gga-Mir-145_pre stem-loop: part of, IEA
- Gga-Mir-146-P4_pre stem-loop: part of, IEA
- Gga-Mir-147_pre stem-loop: part of, IEA
- Gga-Mir-148-P1_pre stem-loop: part of, IEA
- Gga-Mir-15-P1b_pre stem-loop: part of, IEA
- Gga-Mir-15-P2a_pre stem-loop: part of, IEA
- Gga-Mir-15-P2b_pre stem-loop: part of, IEA
- Gga-Mir-153-P1_pre stem-loop: part of, IEA
- Gga-Mir-153-P2_pre stem-loop: part of, IEA
- Gga-Mir-155_pre stem-loop: part of, IEA
- Gga-Mir-17-P1a_pre stem-loop: part of, IEA
- Gga-Mir-17-P1c_pre stem-loop: part of, IEA
- Gga-Mir-17-P2a_pre stem-loop: part of, IEA
- Gga-Mir-17-P2c_pre stem-loop: part of, IEA
- Gga-Mir-17-P4a_pre stem-loop: part of, IEA
- Gga-Mir-17-P4c_pre stem-loop: part of, IEA
- Gga-Mir-181-P1a_pre stem-loop: part of, IEA
- Gga-Mir-181-P1b_pre stem-loop: part of, IEA
- Gga-Mir-184_pre stem-loop: part of, IEA
- Gga-Mir-187_pre stem-loop: part of, IEA
- Gga-Mir-19-P1a_pre stem-loop: part of, IEA
- Gga-Mir-19-P2a_pre stem-loop: part of, IEA
- Gga-Mir-19-P2c_pre stem-loop: part of, IEA
- Gga-Mir-193-P2a_pre stem-loop: part of, IEA
- Gga-Mir-193-P2b_pre stem-loop: part of, IEA
- Gga-Mir-194-P2_pre stem-loop: part of, IEA
- Gga-Mir-199-P1-v2_pre stem-loop: part of, IEA
- Gga-Mir-199-P2-v3_pre stem-loop: part of, IEA
- Gga-Mir-202_pre stem-loop: part of, IEA
- Gga-Mir-203-v1_pre stem-loop: part of, IEA
- Gga-Mir-204-P1_pre stem-loop: part of, IEA
- Gga-Mir-204-P2_pre stem-loop: part of, IEA
- Gga-Mir-204-P4_pre stem-loop: part of, IEA
- Gga-Mir-205-P2_pre stem-loop: part of, IEA
- Gga-Mir-205-P4_pre stem-loop: part of, IEA
- Gga-Mir-210_pre stem-loop: part of, IEA
- Gga-Mir-214-v1_pre stem-loop: part of, IEA
- Gga-Mir-217-v2_pre stem-loop: part of, IEA
- Gga-Mir-218-P2_pre stem-loop: part of, IEA
- Gga-Mir-218-P4_pre stem-loop: part of, IEA
- Gga-Mir-219-P2_pre stem-loop: part of, IEA
- Gga-Mir-21_pre stem-loop: part of, IEA
- Gga-Mir-22-P1b_pre stem-loop: part of, IEA
- Gga-Mir-221-P1a_pre stem-loop: part of, IEA
- Gga-Mir-221-P1c_pre stem-loop: part of, IEA
- Gga-Mir-221-P2a_pre stem-loop: part of, IEA
- Gga-Mir-223_pre stem-loop: part of, IEA
- Gga-Mir-23-P2_pre stem-loop: part of, IEA
- Gga-Mir-24-P2_pre stem-loop: part of, IEA
- Gga-Mir-24-P3_pre stem-loop: part of, IEA
- Gga-Mir-26-P1_pre stem-loop: part of, IEA
- Gga-Mir-27-P2_pre stem-loop: part of, IEA
- Gga-Mir-29-P1b-v1_pre stem-loop: part of, IEA
- Gga-Mir-29-P1b-v2_pre stem-loop: part of, IEA
- Gga-Mir-29-P1d-v1_pre stem-loop: part of, IEA
- Gga-Mir-29-P1d-v2_pre stem-loop: part of, IEA
- Gga-Mir-29-P2b_pre stem-loop: part of, IEA
- Gga-Mir-29-P2d_pre stem-loop: part of, IEA
- Gga-Mir-30-P1a_pre stem-loop: part of, IEA
- Gga-Mir-30-P1b_pre stem-loop: part of, IEA
- Gga-Mir-30-P1d_pre stem-loop: part of, IEA
- Gga-Mir-30-P2a_pre stem-loop: part of, IEA
- Gga-Mir-30-P2b_pre stem-loop: part of, IEA
- Gga-Mir-30-P2d_pre stem-loop: part of, IEA
- Gga-Mir-32_pre stem-loop: part of, IEA
- Gga-Mir-33-P3_pre stem-loop: part of, IEA
- Gga-Mir-338-P2_pre stem-loop: part of, IEA
- Gga-Mir-375_pre stem-loop: part of, IEA
- Gga-Mir-383-v1_pre stem-loop: part of, IEA
- Gga-Mir-383-v2_pre stem-loop: part of, IEA
- Gga-Mir-430-P1_pre stem-loop: part of, IEA
- Gga-Mir-430-P2_pre stem-loop: part of, IEA
- Gga-Mir-430-P4_pre stem-loop: part of, IEA
- Gga-Mir-455-v1_pre stem-loop: part of, IEA
- Gga-Mir-455-v2_pre stem-loop: part of, IEA
- Gga-Mir-456_pre stem-loop: part of, IEA
- Gga-Mir-458-as_pre stem-loop: part of, IEA
- Gga-Mir-458_pre stem-loop: part of, IEA
- Gga-Mir-460-P1_pre stem-loop: part of, IEA
- Gga-Mir-460-P2_pre stem-loop: part of, IEA
- Gga-Mir-489-v1_pre stem-loop: part of, IEA
- Gga-Mir-489-v2_pre stem-loop: part of, IEA
- Gga-Mir-499_pre stem-loop: part of, IEA
- Gga-Mir-551-P2_pre stem-loop: part of, IEA
- Gga-Mir-8-P1a_pre stem-loop: part of, IEA
- Gga-Mir-8-P2a_pre stem-loop: part of, IEA
- Gga-Mir-9-P1_pre stem-loop: part of, IEA
- Gga-Mir-9-P2_pre stem-loop: part of, IEA
- Gga-Mir-9-P3_pre stem-loop: part of, IEA
- Gga-Mir-9-P4_pre stem-loop: part of, IEA
- Gga-Mir-92-P1a_pre stem-loop: part of, IEA
- Gga-Mir-92-P1c_pre stem-loop: part of, IEA
- Gga-Mir-92-P2a_pre stem-loop: part of, IEA
- Gga-Mir-96-P3-v1_pre stem-loop: part of, IEA
- lncRNA (ENSGALG00010002585.1): part of, IEA
- lncRNA (ENSGALG00010004476.1): part of, IEA
- lncRNA (ENSGALG00010004955.1): part of, IEA
- lncRNA (ENSGALG00010008935.1): part of, IEA
- lncRNA (ENSGALG00010011731.1): part of, IEA
- lncRNA (ENSGALG00010011767.1): part of, IEA
- lncRNA (ENSGALG00010012603.1): part of, IEA
- lncRNA (ENSGALG00010012701.1): part of, IEA
- lncRNA (ENSGALG00010013804.1): part of, IEA
- lncRNA (ENSGALG00010014187.1): part of, IEA
- lncRNA (ENSGALG00010014625.1): part of, IEA
- lncRNA (ENSGALG00010019496.1): part of, IEA
- lncRNA (ENSGALG00010020471.1): part of, IEA
- lncRNA (ENSGALG00010021820.1): part of, IEA
- lncRNA (ENSGALG00010022785.1): part of, IEA
- lncRNA (ENSGALG00010022790.1): part of, IEA
- lncRNA (ENSGALG00010024248.1): part of, IEA
- lncRNA (ENSGALG00010025332.1): part of, IEA
- lncRNA (ENSGALG00010025335.1): part of, IEA
- lncRNA (ENSGALG00010025352.1): part of, IEA
- lncRNA (ENSGALG00010025833.1): part of, IEA
- lncRNA (ENSGALG00010025843.1): part of, IEA
- lncRNA (ENSGALG00010026343.1): part of, IEA
- lncRNA (ENSGALG00010026627.1): part of, IEA
- lncRNA (ENSGALG00010026824.1): part of, IEA
- lncRNA (ENSGALG00010027833.1): part of, IEA
- lncRNA (ENSGALG00010028277.1): part of, IEA
- lncRNA (ENSGALG00010028682.1): part of, IEA
- lncRNA (ENSGALG00010028834.1): part of, IEA
- lncRNA (ENSGALG00010029058.1): part of, IEA
- lncRNA (ENSGALG00010029059.1): part of, IEA
- lncRNA (ENSGALG00010030072.1): part of, IEA
- lncRNA (ENSGALG00010030073.1): part of, IEA
- microRNA 3529 (MIR3529): part of, IEA
- microRNA gga-mir-122b precursor (gga-mir-122b-1, gga-mir-122b-2): part of, IEA
- microRNA gga-mir-124c precursor: part of, IEA
- microRNA gga-mir-132b precursor: part of, IEA
- microRNA gga-mir-132c precursor: part of, IEA
- microRNA gga-mir-1388b precursor: part of, IEA
- microRNA gga-mir-184b precursor: part of, IEA
- microRNA gga-mir-205c precursor: part of, IEA
- microRNA gga-mir-210b precursor: part of, IEA
- microRNA gga-mir-214b precursor: part of, IEA
- microRNA gga-mir-3529 precursor: part of, IEA
- microRNA gga-mir-365b precursor: part of, IEA
- microRNA gga-mir-9b precursor (gga-mir-9b-1): part of, IEA
- microRNA gga-mir-9b precursor (gga-mir-9b-2): part of, IEA
- microRNA mir-1388b (MIR1388B): part of, IEA
- non-coding RNA: part of, IEA
- pre-gga-mir-24*a: part of, IEA
- pre-gga-mir-24*b: part of, IEA
- pre-gga-mir-24*c: part of, IEA
- pre-gga-mir-24*e: part of, IEA
- pre-gga-mir-24*f: part of, IEA
